Organism: Mus musculus
Source: UniBind robust binding sites (part 5 of 8)
Method: ChIP-seq peaks with a well-placed motif match, within 1000 bases of a transcription start site; from most of the collection's experiments

Genes with a site, most supported first, continued:
Gm45847, Gm45846, Katnip, Gtf3c1, Zfp771, Itgal, Prr14, Gm39090, Bckdk, Itgax, Armc5, Bag3, Htra1, 2310057M21Rik, Abraxas2, Adam12, Mki67, Gm16201, Paox, Mtg1, B4galnt4, Gm10575, Krtap5-23, Ifitm10, Tnnt3,
Tnfrsf22, Pex11g, ENSMUSG00000086805, ENSMUSG00000087876, Efnb2, ENSMUSG00000109291, Cdc16, ENSMUSG00000098322, Ank1, Gins4, Sfrp1, Plpp5, Zfp703, Gm9951, ENSMUSG00000110178, Ppp1r3b, Gm45469, Zdhhc2, Mtus1, Frg1, Fat1, ENSMUSG00000110409, Tlr3, Gm45542, Stox2,
Naf1, Gm25275, Gmip, Hapln4, Ncan, Rex1bd, Lrrc25, Ano8, Gtpbp3, Hsh2d, Eps15l1, Gm45779, Rasd2, Hhip, Scoc, Asf1b, Gm10644, Mir8111, D8Ertd738e, G430095P16Rik, Thsd8, Trir, ENSMUSG00000098439, Heatr3, ENSMUSG00000055968,
Mir7071, Crnde, Cpne2, Kifc3, Mmp15, Cfap20, Gins3, Setd6, Cmtm4, Tradd, Fbxl8, E2f4, Enkd1, 4933405L10Rik, Nfatc3, Cdh1, Tango6, Pkd1l3, Ist1, Cfdp1, Kars1, Terf2ip, Gm5357, Mphosph6, ENSMUSG00000074065,
Osgin1, Cotl1, Zdhhc7, A130014A01Rik, ENSMUSG00000093124, Aprt, A530010L16Rik, Gm38092, Tubb3, Rhou, Disc1, Map10, Ntpcr, Gm31718, ENSMUSG00000111097, Cwc15, ENSMUSG00000082564, Zfp266, Pin1, Gm26592, Tyk2, Plppr2, Zfp599, Gm39307, Zfp810,
Gm16164, Ntm, Srpra, Foxred1, Pknox2, Gm21915, Gm48565, A030010E16Rik, Thy1, Dpagt1, Rps25, Trappc4, Cd3e, Gm48720, Scn2b, Cep164, Nxpe1-ps, Fdx1, Hmg20a, Peak1, Hexa, Celf6, Gramd2a, Rplp1, Calml4,
Mtfmt, Oaz2, Rps27l, Fam81a, Rnf111, Cgnl1, Gm38111, Rfx7, Nedd4, Prtg, Gm44503, Dnaaf4, Hmgcll1, Gm26903, Elovl4, Tpbg, Cep162, 9330159M07Rik, Gm26611, Adamts7, Xrn1, Rnf7, Slc25a36, Copb2, ENSMUSG00000051074,
Amotl2, Abhd14b, Abhd14a, Gm28959, Gpr62, Tmem115, Slc38a3, Mst1, ENSMUSG00000103658, Slc25a20, Prkar2a, Ip6k2, Pth1r, Crtap, Ccr4, Cmtm6, Rbms3, Gm17396, Ctdspl, Gm47320, Scn11a, Gm47092, Lars2, ENSMUSG00000110834, Flicr,
Ppp1r3f, Gpkow, Rbm3, Rbm3os, Rpgr, Gm14493, AA414768, Kdm6a, Uba1, Cdk16, Syn1, Cul4b, Thoc2, Gm37564, Arhgef6, Fmr1, ENSMUSG00000098736, Ids, Pnck, Naa10, Renbp, Irak1, Mir718, Mir5132, Tafazzin,
Dnase1l1, Plxna3, Gab3, Arx, Gspt2, Amer1, Med12, Zmym3, Atrx, Atp7a, Hmgn5, Cenpi, Bhlhb9, Morf4l2, Zcchc18, Morc4, Gm4995, Pak3, Lhfpl1, Gpr173, 3010001F23Rik, Rragb, Nhs, Gm15201, Hccs,
Gm15246, ENSMUSG00000086695, Xkr4, Gm16041, Rgs20, ENSMUSG00000102706, Sntg1, Sulf1, Gm28095, Lincmd1, Mir206, Paqr8, Rims1, ENSMUSG00000102766, Rab23, Gm38049, ENSMUSG00000102202, Ankrd23, Vwa3b, Gm37707, Gm16894, Il1r1, ENSMUSG00000097063, Gpr45, Fhl2,
Bivm, Gm28906, Tmeff2, Gm28323, Gm5975, Ccdc150, Aox1, Clk1, Gm29017, Gm973, ENSMUSG00000089093, Gm26287, Ccnyl1, 2810408I11Rik, ENSMUSG00000102140, Pikfyve, Unc80, Gm16076, Fn1, Apol7d, ENSMUSG00000093956, Tmem169, Pecr, Xrcc5, Prkag3,
Speg, Stk11ip, Gm28386, Farsb, Fam124b, Cul3, Ccdc195, ENSMUSG00000065055, Gm36999, ENSMUSG00000113880, Pid1, Dner, Sp100, Gm17017, Mir8096, Itm2c, 2810459M11Rik, Nppc, Chrnd, Ngef, Inpp5d, Sh3bp4, Gbx2, LOC102637806, Drc11,
4930434B07Rik, Rab17, Gm28199, Scly, Gpc1, Kif1a, Dtymk, Pam, B230216N24Rik, Cdh20, Rnf152, Gm17634, Tnfrsf11a, ENSMUSG00000100247, Vps4b, Tmem177, En1, Celrr, Lypd1, Mgat5, Dars1, Lemd1, Gm15849, Sox13, Gm37368,
Gm38140, Kdm5b, Shisa4, Tnnt2, Gm15850, Kif21b, Inava, Nr5a2, Gm37124, B3galt2, Tsen15, Lamc2, ENSMUSG00000079138, Gm5532, Astn1, Cacybp, 4933417C20Rik, Zbtb37, Gas5, Gm26224, Gm32569, 1700029M03Rik, Cd247, ENSMUSG00000102548, Lrrc52,
Nuf2, ENSMUSG00000099119, Mpz, Sdhc, Tomm40l, Ndufs2, F11r, Pea15a, Kcnj10, Rgs7, Smyd3, Gm38293, Tmem63a, ENSMUSG00000104022, Gm38108, Iars2, Gm37785, Spata17, Gpatch2, Kcnk2, ENSMUSG00000104507, Ptpn14, Prox1, Prox1os, Nek2,
Gm38037, Rd3, Traf5, Gm26879, Traf3ip3, Ccdc170, Esr1, Nup43, Sash1, Adgb, Epm2a, Utrn, Gm37299, Adgrg6, ENSMUSG00000111888, Ccdc28a, ENSMUSG00000096977, Mtfr2, ENSMUSG00000092051, Hbs1l, Sgk1, ENSMUSG00000097053, ENSMUSG00000097352, ENSMUSG00000097012, Eya4,
Gm47843, Arg1, ENSMUSG00000112758, Gm9767, Tmem200a, Ptprk, Mtcl3, ENSMUSG00000056316, Rnf217, Nkain2, Nt5dc1, ENSMUSG00000111055, Mfsd4b3-ps, Ccdc162, Armc2, 1700016J18Rik, Nr2e1, ENSMUSG00000111171, Sobp, Fam184a, Fabp7, LOC100504180, Ccdc138, Mcu, ENSMUSG00000071280,
ENSMUSG00000091184, Gm17455, Cdh23, Pcbd1, Prf1, Srgn, ENSMUSG00000112378, Gm32255, Fam13c, Tfam, Ipmk, Zwint, Susd2, Cabin1, Gm20441, Krtap10-26, Krtap10-4, Krtap10-31, Cfap410, Plpp2, Tpgs1, Polrmt, Fgf22, Fstl3, Cbarp,
Ndufs7, Atp8b3, Btbd2, Oaz1, Creb3l3, ENSMUSG00000053603, Zfr2, Cactin, Celf5, S1pr4, Gna15, Sirt6, Tdg, 1700028I16Rik, Gm37908, Fhl4, Tmem263, Abtb3, ENSMUSG00000112326, Ascl1, Anks1b, Elk3, Ntn4, Metap2, Mir7211,
ENSMUSG00000112082, Gm34983, Ppfia2, Nav3, Gm28592, ENSMUSG00000112430, Trhde, ENSMUSG00000084865, Cct2, Grip1, Msrb3, ENSMUSG00000086522, Gm50454, Gm9111, Gm30539, Arhgef25, Ddit3, ENSMUSG00000092384, LOC139637967, Gm23819, Coxfa4l2, Prim1, Gls2, Nabp2, Gm31793,
Pik3ip1, Gm12592, 4921536K21Rik, Dusp18, Gal3st1, Castor1, Zmat5, Uqcr10, Nf2, Nipsnap1, Gas2l1, Ccdc117, Camk2b, Ddx56, Tbrg4, Igfbp3, Hus1, Sec61g, Plek, Cnrip1, ENSMUSG00000085035, Slc1a4, Gm24917, Zrsr1, Gm24398,
Fancl, Ccdc85a, Pnpt1, Gm12092, Gm12094, Acyp2, Ranbp17, Wwc1, Slu7, Adra1b, ENSMUSG00000092889, Gm12159, Cdk2ap1rt, Or2v1, Gm12192, Cnot6, Gfpt2, Mapk9, Zfp354c, Hnrnpab, Gm39822, Hspa4, Acsl6, Gm12224, Lyrm7,
G3bp1, Zfp39, ENSMUSG00000086063, Wnt9a, ENSMUSG00000093572, Pld6, Tom1l2, Drc3, Llgl1, Map2k3, Map2k3os, Kcnj12, Gm45605, Rnf112, Hs3st3a1, Gm12291, Dnah9, Gm12296, Shisa6, Mir6406, Tmem107, Dnah2, Mpdu1, Mir1934, Tnfsf13,
Gps2, Psmb6, Spag7, Kif1c, Inca1, Mybbp1a, Gm28180, Mir22, Tlcd3a, Cpd, Nek8, Slc13a2, Tmem97, Wsb1, Gm25867, Mir193a, Suz12, Tefm, Tmem98, Nle1, Slfn2, Slfn3, Rasl10b, Mmp28, Tbx2,
2610027K06Rik, Tbx4, Brip1, Brip1os, Rnft1, Smg8, Prr11, Scpep1, Nog, ENSMUSG00000085798, Mrpl27, Eme1, Samd14, Pdk2, Itga3, Snf8, ENSMUSG00000081249, Srcin1, Arl5c, Ppp1r1b, Krtap9-3, Krtap4-1, Krtap4-22, Krtap4-13, Krtap4-27,
Krtap9-22, Hap1, Jup, Klhl10, Odad4, Atp6v0a1, Mir6928, Rdm1, Grn, Fam171a2, Fzd2, Nmt1, Cdc27, Mettl2, Marchf10, Ftsj3, Psmc5, Smarcd2, Cacng4, ENSMUSG00000087184, Prkca, Fam20a, Abca8b, Slc39a11, Sdk2,
ENSMUSG00000085844, Ttyh2, Grin2c, Cdr2l, Myo15b, Trim47, Mrpl38, Qrich2, Mxra7, ENSMUSG00000098792, Gm11734, Engase, Mir6934, Ccdc40, Tbc1d16, Nptx1, Gm11762, ENSMUSG00000093075, Slc38a10, ENSMUSG00000085636, Gm11770, 0610009L18Rik, Actg1, Notum, Ccdc57,
Foxk2, Rab10, Dnajc27, Gm31938, Wdcp, Klhl29, Gm48898, Laptm4a, ENSMUSG00000103287, Cyria, ENSMUSG00000097627, Gm48584, E2f6, Gm36495, Atp6v1c2, Gm49326, Gm48398, Iah1, Cys1, Tmem18, Slc26a4, Nrcam, Stxbp6, Nubpl, ENSMUSG00000064489,
Npas3, Mettl28, Srp54a, Gm22973, Mdga2, Dnaaf2, Pole2, Gm47545, ENSMUSG00000113898, Trim9, ENSMUSG00000112945, Rtn1, Gm48653, Gm33929, Sertad4b-ps, Gm11042, ENSMUSG00000113031, Rad51b, 9430078K24Rik, Gm47767, Gm47766, Gm26796, Slc8a3, Med6, Ttc9,
Gm49749, Dnal1, ENSMUSG00000113052, Aldh6a1, Lin52, Rps6kl1, Pgf, Mlh3, Flvcr2, Ahsa1, Vipas39, ENSMUSG00000106561, Flrt2, Gm48015, Unc79, Otub2, Gsc, ENSMUSG00000114826, Gm47650, D430019H16Rik, ENSMUSG00000113535, Gm16084, Evl, Gm16596, Mok,
4921507G05Rik, Gm266, Coa8, Bag5, Mir203, Siva1, Clba1, ENSMUSG00000113830, Mir6941, Jag2, Btbd6, Mta1, Crip1, Tmem121, ENSMUSG00000094787, Gm30948, ENSMUSG00000105605, Vipr2, Dync2i1, ENSMUSG00000053499, Gm35413, Gtpbp4, ENSMUSG00000088609, Chrm3, Hecw1,
Gli3, ENSMUSG00000097806, Amph, Epdr1, Sfrp4, ENSMUSG00000082396, ENSMUSG00000105238, ENSMUSG00000104608, H2bc8, H2ac8, ENSMUSG00000104771, Dcdc2a, Mboat1, Gm6093, Gm47916, Gm47150, Gm48706, F13a1, ENSMUSG00000114732, Dsp, ENSMUSG00000103789, ENSMUSG00000114638, ENSMUSG00000100071, Phactr1, Rnf182,
Gm34466, Nup153, Kif13a, ENSMUSG00000095214, Shc3, Gm48190, 4921525O09Rik, Thoc3, Arl10, Rab24, Dbn1, ENSMUSG00000110477, Golm1, ENSMUSG00000113473, Zfp369, Uqcrb, Ramacl, Rsl1, Zfp429, ENSMUSG00000113952, Tppp, Gm15912, Nr2f1os, ENSMUSG00000114639, ENSMUSG00000050334,
Mir9-2, ENSMUSG00000102969, Tmem161b, A230107N01Rik, Tmem167, Xrcc4, Gm4814, Scamp1, Fam169a, Arhgef28, Ocln, Rgs7bp, Rnf180, Ercc8, Ndufaf2, Gzma, Esm1, Isl1, 4833420G17Rik, ENSMUSG00000072723, Gm26661, Rpp14, Gm48370, Ptprg, Rpl15,
Nkiras1, Gng2, Kcnma1, Zmiz1, Erc2, Gm18398, Cacna2d3, Chdh, Rft1, ENSMUSG00000057606, Timm23, Parg, Rgr, Sh2d4b, Gm21010, Cdkn3, ENSMUSG00000021846, Gm48940, Slc35f4, Gm49256, Trav2, Abhd4, Mmp14, Homez, Cmtm5,
Gm49130, Thtpa, Jph4, Pck2, Nynrin, Cbln3, Khnyn, Zmym5, 2410022M11Rik, Amer2, Mipep, Mipepos, Fam124a, Mir6541, Fam167a, Xkr6, Fzd3, Fbxo16, Gulo, ENSMUSG00000114618, Dock5, Sftpc, Nudt18, ENSMUSG00000115085, Lpar6,
Zc3h13, Enox1, Pcdh17, Pcdh9, ENSMUSG00000115821, Lmo7, Ednrb, Rbm26, Sox21, Sox21os1, Uggt2, Gm16835, Clybl, Gm5089, Nalcn, Brix1, Rad1, Npr3, Gm5144, ENSMUSG00000097452, Fbxl7, Ank, Trio, Kcns2, Gm16137,
Gm15941, Gm49090, Zfpm2, Gm24751, Kcnv1, Tnfrsf11b, Tyw2, ENSMUSG00000099295, Gm49014, Kcnq3, Gm27242, Dnaaf11, Ccn4, Adgrb1, ENSMUSG00000093340, Rhpn1, Naprt, Nrbp2, BC024139, Exosc4, Slc52a2, Lrrc24, Zfp7, Gm49527, Mb,
Rbfox2, Csf2rb2, Gm36738, ENSMUSG00000116260, Nol12, Kcnj4, Ddx17, Cby1, Fam227a, Mgat3, Enthd1, Naga, Pheta2, Ndufa6, Tcf20, Bik, Sult4a1, ENSMUSG00000116072, Mir6392, Gm22890, Arhgap8, Gm20556, Gm49539, Ttc38, Tafa5,
Brd1, Trabd, Mir6958, Ncaph2, Lmf2, Shank3, Cpne8, Abcd2, Cntn1, Pdzrn4, ENSMUSG00000109770, 9430014N10Rik, Nell2, Ccdc184, Drc2, Fkbp11, ENSMUSG00000097414, Spats2, Bcdin3d, Aqp6, Gm17349, Gpd1, Tfcp2, Tmdd1, Fignl2,
Atg101, Gm35853, Krt80, Mir1941, Espl1, Gm49479, Nfe2, Pde1b, Trap1, Dnaja3, Alg1, Abat, Emp2, Nubp1, ENSMUSG00000088543, ENSMUSG00000076258, Shisa9, Cep20, Fgd4, Aifm3, Slc7a4, Smpd4, Ccdc74a, Med15, Txnrd2,
2510002D24Rik, Gm28539, Fam131a, Tmem41a, Igf2bp2, Eif4a2, Fgf12, Mb21d2, Pigx, Cep19, Mir1946a, E130310I04Rik, Pdia5, Sema5b, Rabl3, Gtf2e1, Cox17, ENSMUSG00000095464, Poglut1, Lsamp, Mir6540, Rmp64, Tagln3, Nectin3, ENSMUSG00000022639,
Cldnd1, Riox2, Arl13b, 4930453N24Rik, Vgll3, Cadm2, Hspa13, Gm45029, Cxadr, Ncam2, Cct8, B130034C11Rik, Hunk, ENSMUSG00000116582, Mis18a, Gm49614, Olig1, A930006K02Rik, Gm49626, Gm49625, 1600002D24Rik, Dscam, Bace2, B230307C23Rik, ENSMUSG00000097874,
A630089N07Rik, Dynlt1f, Gpr31a, Prr18, 6530411M01Rik, Agpat4, Gm24794, Gm24867, Dact2, Gm34510, Zfp160, Gm7072, Gm7912, Gm53023, Grep1, Paqr4, Prss30, Kctd5, ENSMUSG00000085185, Tedc2, E4f1, Rab26, ENSMUSG00000117423, Syngr3, Hs3st6,
Mir3547, ENSMUSG00000117577, Ccdc78, Gm16278, Nhlrc4, Decr2, Nme4, Mir3083, Tead3, ENSMUSG00000066170, Rab44, Glp1r, ENSMUSG00000117786, Rsph1, Gm38099, Pdxk-ps, ENSMUSG00000097305, Ephx3, Cyp4f17, Zfp871, Zfp763, Zfp101, Pram1, Tapbp, H2-DMa,
H2-DMb1, Tap2, Btnl2, Tsbp1, ENSMUSG00000082103, Rnf5, Agpat1, H2-Q2, H2-Q3, ENSMUSG00000098716, H2-T13, H2-T10, ENSMUSG00000092277, Gm20545, Rnf39, Gabbr1, Cenpq, Mmut, Spats1, Polr1c, Yipf3, Gm47119, Cul9, Mrpl2, Klc4,
Ubr2, Gm20517, Bysl, Med20, Tomm6, Gm49893, Zfp119a, Zfp959, Zfp119b, Ticam1, Fer, A930002H24Rik, Gm18138, Epb41l3, Clip4, Lbh, Gm26124, Qpct, Tmem178, C430042M11Rik, ENSMUSG00000117611, ENSMUSG00000117431, ENSMUSG00000117393, Kcnk12, Mettl4,
ENSMUSG00000117548, Ankrd29, Lama3, Gm29199, Cabyr, Gm29992, Gm50097, Cdh2, 4930426D05Rik, Asxl3, Zscan30, Zfp24, Bin1, ENSMUSG00000097413, Camk4, ENSMUSG00000097710, Cdc23, Ecscr, ENSMUSG00000100320, ENSMUSG00000065145, Pcdhac2, Gm38097, Taf7, Gm50122, Arap3,
Prelid2, Dpysl3, Jakmip2, A930012L18Rik, Mcc, Kcnn2, Ccdc112, Gm22791, 9330117O12Rik, Megf10, Prrc1, Gm19500, 2210409D07Rik, Cd74, ENSMUSG00000093026, Mir378a, Ablim3, Atp8b1, Gm50368, Zfp532, Gm37643, BC031181, Gm50313, Epg5, Naa12,
Txnl4a, Atp9b, Gm27239, Gm50424, Gm30889, Tshz1, Dipk1c, Neto1, Gm50386, Dok6, Tmx3, Gm45871, Gm50327, Coro1b, Rad9a, Gm30082, Pold4, Sptbn2, Peli3, Gm54420, Tmem151a, 4930481A15Rik, Tigd3, Men1, Pygm,
Flrt1, ENSMUSG00000099923, Lgals12, ENSMUSG00000118280, Tex54, Ubxn1, Ganab, Tut1, ENSMUSG00000118100, Fen1, Tmem258, Gm28935, ENSMUSG00000100529, Stx3, ENSMUSG00000090147, Pcsk5, 2410080I02Rik, Vldlr, Pdcd1lg2, Cstf2t, Prkg1, Asah2, Slc16a12, A830019P07Rik, Htr7,
Ppp1r3c, Hells, Gm27042, Blnk, Pi4k2a, Crtac1, Scd2, Sec31b, Lbx1, Hps6, Pdcd11, Atp5mk, Sorcs1, ENSMUSG00000088855, ENSMUSG00000118369, Zdhhc6, Vti1a, Gm17197, Mir5623, Hspa12a, Shtn1, Pdzd8, ENSMUSG00000110210, Emx2, Meig1,
Proser2, Gm37520, Skida1, Msrb2, Gm13343, Etl4, Gm13377, Entpd2, Kcnt1, Mymk, Fam163b, Olfm1, Gtf3c5, Gfi1b, Phyhd1, Ncs1, Gm13427, LOC139307843, Gm37169, 6330409D20Rik, Lrsam1, Rpl12, Slc2a8, Nron, Mapkap1,
ENSMUSG00000085599, ENSMUSG00000081421, ENSMUSG00000087187, Zbtb6, Zbtb26, Gm27197, Gm25081, Mir181a-2, Golga1, Kynu, Gm13481, Galnt13, ENSMUSG00000084938, 4930555B11Rik, Baz2b, Ly75, Fign, Csrnp3, Stk39, Bbs5, Klhl23, Slc25a12, Metap1d, Dlx2, ENSMUSG00000064263,
Gm13647, Cdca7, Sp9, Chrna1, Ift70b, Ift70a1, Ccdc141, Pde1a, ENSMUSG00000097187, Pacsin3, Arhgap1, Zfp408, Chrm4, Large2, Ext2, Gm13889, Commd9, Slc1a2, Apip, Pdhx, ENSMUSG00000087473, Tcp11l1, Elp4, Immp1l, Bdnf,
Lgr4, Emc4, Scg5, ENSMUSG00000103562, Knstrn, Gchfr, Rtf1, AV039307, Ttbk2, Trp53bp1, Trim69, Coxfa4l3, Usp8, Trpm7, Kcnip3, ENSMUSG00000087151, Sirpa, Ptpra, Gm11037, Adra1d, Ism1, ENSMUSG00000085071, Gm14092, ENSMUSG00000001768, Nxt1,
Abhd12, Angpt4, Hck, Cdk5rap1, Dynlrb1, Ncoa6, Gm37790, ENSMUSG00000077990, Gm826, Gm14221, Gm25561, Gdap1l1, Pabpc1l, Zswim1, Cdh22, Slc2a10, ENSMUSG00000085274, Sulf2, Trp53rkb, Gm11476, Gm11475, Ripor3, Gm14236, Tshz2, Cdh4,
Adrm1, Rps21, Mir3091, Col9a3, Gid8, ENSMUSG00000084033, Abhd16b, Gm25879, Il7, Gm16685, Myef2l, Rbis, Ca3, Fndc3b, Prkci, Cldn11, Kcnmb3, Usp13, Sox2ot, Gm42692, Zfp267, Trpc3, Gm12532, Pcdh18, Gm37229,
Foxo1, Supt20, Rnf13, ENSMUSG00000105003, Med12l, Gm38326, P2ry1, Arhgef26, Dhx36, Ssr3, ENSMUSG00000048916, Mlf1, Lxn, Il12a, Ift80, Smc4, Bche, Platr10, Ppid, Pdgfc, ENSMUSG00000103261, Fhdc1, Sh3d19, Kirrel1, Ntrk1,
Prcc, ENSMUSG00000097428, Mir3093, Gm3764, Mir1905, Scamp3, Rab13, Rps27, Slc27a3, S100a16, Cgn, Mrps21, C920021L13Rik, Sf3b4, ENSMUSG00000095701, Cd160, Pdzk1, Ptgfrn, Gm43135, Gm42682, Gm15471, Tafa3, Cttnbp2nl, Kcnd3, Kcnd3os,
Kcna2, Ahcyl1, Psma5, ENSMUSG00000085102, Gm43099, Slc25a24, Gm19391, Plppr5, Dpyd, Abcd3, Arhgap29, Fnbp1l, Synpo2, Prss12, ENSMUSG00000105784, ENSMUSG00000104960, Tram1l1, Ndst4, Gm43652, Elovl6, Gm35986, Casp6, Ostc, Mir1895, ENSMUSG00000097911,
Manba, Gm567, H2az1, Unc5c, ENSMUSG00000089737, Bmpr1b, Gbp7, Ddah1, Ctbs, Adgrl2, ENSMUSG00000105797, Slc44a5, Lrriq3, Fpgt, Negr1, ENSMUSG00000085084, Depdc1a, Rad54b, Runx1t1, Decr1, Ttpa, Faxc, Pou3f2, Mms22l, Klhl32,
ENSMUSG00000046219, Gm11906, Fut9, Epha7, Gm11915, Casp8ap2, Cfap206, Smim8, Aptx, Kif24, Nudt2, Rpp25l, Il11ra1, Rusc2, ENSMUSG00000092675, Zcchc7, Trmt10b, ENSMUSG00000088892, Anks6, Stx17, Tmeff1, Grin3a, Nipsnap3b, Lexis1, Ctnnal1,
Gm12530, Lpar1, Zfp37, ENSMUSG00000096713, Wdr31, Tnc, Ptprd, Mpdz, Cntln, Sh3gl2, Slc24a2, Mir491, Jun, ENSMUSG00000048747, Nfia, Itgb3bp, Ak4, Dnajc6, Pde4b, Prkaa2, Acot11, Gm12746, Lrrc42, Ift25, Glis1,
ENSMUSG00000092723, Lrp8os2, Magoh, 4930407G08Rik, ENSMUSG00000083957, Coa7, Calr4, Mutyh, Toe1, Rnf220, Hyi, Frg2f1, Ppt1, ENSMUSG00000087307, ENSMUSG00000084757, Oscp1, Thrap3, Tmem35b, Zscan20, Azin2, Ak2, Nhsl3, Bsdc1, Col16a1, ENSMUSG00000085517,
Tinagl1, Sdc3, Trnau1ap, Gm12981, Xkr8, ENSMUSG00000089298, Nudc, Nr0b2, Gm12985, Slc30a2, Mir6403, Fuca1, ENSMUSG00000066178, C1qc, Zbtb40, Hspg2, ENSMUSG00000094359, Klhdc7a, Mir2139, Sdhb, Necap2, Cplane2, Fblim1, Prdm2, Plod1,
Draxin, Disp3, Mtor, Gm23318, Casz1, Gm15969, ENSMUSG00000086606, Gm24381, ENSMUSG00000084807, Rere, Thap3, Trp73os, Arhgef16, ENSMUSG00000097871, Ttc34, Pank4, ENSMUSG00000082429, Mib2, Mxra8, Tas1r3, Perm1, ENSMUSG00000111895, Cdk6, Fzd1, Cdk14,
Cldn12, Steap2, Steap4, ENSMUSG00000105068, Adam22, Abcb1a, Crot, ENSMUSG00000099209, Gm37153, Cacna2d1, Sema3c, Cd36, Gnai1, Magi2, 4921504A21Rik, Gsap, ENSMUSG00000086769, Smarcd3, En2, Cnpy1, 9530036O11Rik, Mapre3, Gm43808, Emilin1, Fndc4,
Zfp512, ENSMUSG00000106950, AI839979, ENSMUSG00000088514, Gm10463, Gm43312, Gm43851, Nicol1, Mxd4os1, Htt, Rgs12, Bloc1s4, Gm43701, Gm40318, Stx18, Nsg1, Drd5, Zfp518b, Hs3st1, Adgra3, Gm42460, Gm43721, Tlr6, Gm43769, Gm43323,
Limch1, Tmem33, Gm40314, Bend4, ENSMUSG00000097840, ENSMUSG00000106832, Rasl11b, Scfd2, Kit, Kdr, ENSMUSG00000085858, Igfbp7, Utp3, Slc4a4, Adamts3, Mthfd2l, Shroom3, Fgf5, Enoph1, Gpat3, ENSMUSG00000087611, Pkd2, Thoc2l, Gbp10, ENSMUSG00000105826,
ENSMUSG00000099061, Gm29464, Tgfbr3, Rpl5, Mtf2, Zfp932, ENSMUSG00000097863, Gm35315, P2rx2, Mir7026, Ttc28, Gm43676, Tfip11, Gm43759, Sez6l, Sgsm1, Wscd2, Svop, ENSMUSG00000086302, Unc119b, Msi1, Cit, Gm13838, Hspb8, Srrm4,
Pebp1, Vsig10, ENSMUSG00000072688, Hrk, Dtx1, Oas2, Rpl6, Gm26205, Aldh2, Gm42879, Gm43571, Tctn1, Fam216a, Gpn3, Gm15846, Zcchc8, Kntc1, Rsrc2, Arl6ip4, Snrnp35, Ncor2, Fzd10os, Fzd10, Mmp17, Mrps17,
Kctd7, Sbds, Rcc1l, B230377A18Rik, Mir3965, Tmem270, Nsun5, Rhbdd2, Styxl1, Mdh2, Sh2b2, Plod3, Znhit1, Gm42456, Ufsp1, Pop7, 9130604C24Rik, Pcolce, Zscan21, Zfp113, Mblac1, Zfp157, A430033K04Rik, C130050O18Rik, ENSMUSG00000095016,
Tmem184a, Card11, Daglb, ENSMUSG00000093856, Nptx2, Gsx1, Mtus2, ENSMUSG00000087647, Gm15411, N4bp2l2, Vps50, Sgce, Peg10, Ppp1r9a, Slc25a13, Sem1, Nxph1, Phf14, Gpr85, Foxp2, ENSMUSG00000098767, Cttnbp2, Ndufa5, Asb15, Gm22267,
Tmem229a, Smo, Mir182, Klhdc10, Plxna4, Gm1401, Cald1, Fmc1, Adck2, Tmem178b, Gm26833, Agk, Trbj2-1, Trbd2, Ephb6, Gm44284, 2010310C07Rik, Tcaf1, Krabd3, Gm16630, ENSMUSG00000108117, Gm6559, Hnrnpa2b1, Snx10, ENSMUSG00000085412,
Hoxa7, Gm24355, Tax1bp1, Gm43966, Tril, Gm16499, Mindy4, Nt5c3, Vmn1r4, Vopp1, Tigd2, Smarcad1, Ndnf, Igkv9-123, Gm25436, Igkv1-110, ENSMUSG00000106403, Gm42543, Igkv4-78, Igkv1-35, Igkv8-30, Igkv6-25, Igkv6-23, Gm44110, Gm44174,
Gm44175, Gm26628, Tcf7l1, Ctnna2, Tacr1, Gm44287, ENSMUSG00000108780, Snrpg, ENSMUSG00000101655, Gfpt1, Antxr1, Gm44414, Hmces, Gm26636, Gm5577, ENSMUSG00000108010, Podxl2, Gm44178, Cfap100, Klf15, ENSMUSG00000107397, Wnt7a, ENSMUSG00000108804, Prickle2, Adamts9,
Frmd4b, Shq1, Gm15082, Timp4, Cand2, Gm44206, Zfp239, Zfp248, Zfp9, Cacna2d4, Gm44317, Phc1, Rimklb, Aicda, Atn1, Gm45234, Cdca3, Usp5, Tnfrsf1a, ENSMUSG00000101191, Kcna6, Cracr2a, Clec2f, H4c16, Gm43969,
Ptpro, ENSMUSG00000087277, Ccdc91, ENSMUSG00000072660, Gm20553, Cacng7, Tnnt1, Kmt5c, Rasl2-9, Gm45069, Zfp78, Gm20715, ENSMUSG00000098900, Zfp606, Zfp110, Zfp128, Zscan22, Zfp324, Tmem160, Gm29443, Gm29442, Ceacam9, Pnma8c, Gm23099, Nkpd1,
Nectin2, Bcam, Gm26600, Hnrnpul1, Axl, Eid2, Eid2b, Lgals4, Ggn, Spred3, Psmd8, Ppp1r14a, Gm44632, Zfp30, Zfp74, ENSMUSG00000063623, Zfp146, Gm5113, Cox7a1, E130208F15Rik, Proser3, Mir9769, Cd22, Mag, Mir7050,
Hpn, Scn1b, Wtip, Kctd15, Gm12756, Chst8, Cebpa, Gm45091, Lrp3, Gm37452, 1600014C10Rik, Gm44573, Zfp788, Zfp719, Klk11, Mybpc2, Mir7053, Pnkp, Bcl2l12, Rras, Snord35b, Kash5, Grwd1, ENSMUSG00000110020, ENSMUSG00000094229,
Uevld, Misfa, Spty2d1, Svip, Gabrb3, Peg12, Chrna7, ENSMUSG00000108620, Apba2, Entrep2, 1810008I18Rik, Snrpa1, Synm, Gm45102, Arrdc4, Chd2, St8sia2, ENSMUSG00000087896, Gm26729, Agbl1, ENSMUSG00000059146, Mir9-3hg, Rps17, Hdgfl3, 4933430H16Rik,
Arnt2, Nox4, Me3, ENSMUSG00000092071, Ccdc90b, Ankrd42, Gm37008, Ddias, Wnt11, Map6, Gm7067, Relt, Arhgef17, Folr2, Anapc15, Cavin3, Gm45667, Dchs1, Syt9, Gm44773, Eif3f, Stk33, 1700095J03Rik, Snora3, Nrip3,
Swap70, Adm, Galnt18, Tead1, ENSMUSG00000108650, Gm45153, Vps35l, ENSMUSG00000108979, Ldaf1, ENSMUSG00000109445, Mosmo, ENSMUSG00000097343, 1700025J12Rik, 4933432K03Rik, Zkscan2, Cd19, Il27, Tlcd3b, Zfp689, Hsd3b7, ENSMUSG00000108437, Wdr11, Hmx2, Bub3, Cpxm2,
Gm15677, Mgmt, 9430038I01Rik, Adgra1, Kndc1, Adam8, Or6f2, Or12j3, Sirt3, Psmd13, Ifitm3, Brsk2, ENSMUSG00000109936, Ins2, Kcnq1, Gm28821, Cars1, ENSMUSG00000086828, Tnfrsf26, E230032D23Rik, Zfp358, Zfp958, ENSMUSG00000040467, 3930402G23Rik, ENSMUSG00000047935,
Sox1, ENSMUSG00000109582, Tubgcp3, 4931415C17Rik, Atp11a, Grtp1, ENSMUSG00000099338, Tdrp, Gm37844, Csmd1, Mcph1, 2610005L07Rik, Ap3m2, ENSMUSG00000054822, Gpat4, ENSMUSG00000103925, Fgfr1, Pomk, Gm45371, ENSMUSG00000109603, Nrg1, Tnks, ENSMUSG00000054247, Mfhas1, 5430403N17Rik,
Trmt9b, Dlc1, Tusc3, Pdlim3, Gm8575, Tenm3, ENSMUSG00000100706, Nek1, Cpe, ENSMUSG00000086156, Sh2d4a, Zfp964, Cilp2, Homer3, Pde4c, Mpv17l2, Use1, Dda1, Zfp709, Cyp4f18, Cib3, Gm11034, Hmgxb4, Arhgap10, ENSMUSG00000097882,
Smad1, Smarca5, Rnf150, Tbc1d9, ENSMUSG00000074228, 1700067K01Rik, Il27ra, Mir709, Dand5, Farsa, Best2, Gng14, Dhps, Vps35, Orc6, Cbln1, Gm2694, Nkd1, ENSMUSG00000046413, Irx6, Nudt21, Ogfod1, Cx3cl1, Katnb1, Cdh11,
Exoc3l, Tppp3, Gm45752, Dpep2, Esrp2, 1810019D21Rik, Zfp90, Has3, Fcsk, Zfp1, Tmem231, Dynlrb2, 1700030J22Rik, Gcsh, ENSMUSG00000092818, Necab2, Foxf1, ENSMUSG00000098560, Rpl13, ENSMUSG00000064450, Cdk10, ENSMUSG00000097637, Rab4a, Capn9, Pard3,
Gm32856, Alkbh8, Cwf19l2, Casp4, Yap1, Gm45494, Cep126, Arhgap42, Amotl1, Mre11a, Ankrd49, Gpr83, Slc36a4, Zfp26, Gm24067, Gm50491, Slc44a2, Carm1, Swsap1, Prkcsh, Odad3, Pigyl, Anln, Bmper, E130101E03Rik,
B3gat1, Gm48801, Opcml, Adamts8, Pus3, Stt3a, Gm26787, Siae, Spa17, Scn3b, Mir100hg, ENSMUSG00000111726, Grik4, Gm30373, C1qtnf5, Gm10686, ENSMUSG00000074373, Cadm1, Zbtb16, Htr3a, Il18, Sdhd, Timm8b, Dixdc1, Cryab,
Hspb2, Layn, Gm47828, Poglut3, Elmod1, Dmxl2, Cib2, Dnaja4, Ireb2, Etfa, Lingo1, Cimap1c, Snx33, Snupn, Rpp25, Scamp2, Cyp1a1, Ubl7, ENSMUSG00000097604, 4930461G14Rik, ENSMUSG00000103486, Neo1, ENSMUSG00000088743, Paqr5, Gm36033,
Snapc5, Megf11, Ints14, Gm47350, Igdcc3, Csnk1g1, Gm15563, Aph1b, M5C1000I18Rik, Polr2m, Myzap, Pygo1, Arpp19, Tmod2, Gm47430, Col12a1, ENSMUSG00000088908, Htr1b, Hmgn3, Gm29054, Gm2109, Bckdhb, Gm36278, A330041J22Rik, Snap91,
Gm47410, Ctsh, Chst2, Gm37805, Trpc1, Pls1, Dzip1l, Srprb, Gm47328, Tmem108, Ackr4, Cish, Gm17040, Cacna2d2, Rbm5, Mst1r, Gm37230, Amt, P4htm, Gm37714, ENSMUSG00000103785, Uqcrc1, Cspg5, Gm42638, Als2cl,
Tmie, Rp31-ps19, Fbxl2, ENSMUSG00000097240, Cmc1, Gm17399, Plcd1, Acaa1a, Scn5a, Myrip, Eif1b, D830035M03Rik, Gm39456, Klhl40, Gm47108, Gm47134, 1110059G10Rik, Kif15, Lztfl1, Shroom4, Ccdc22, Gm36995, Otud5, Dynlt3, 1810030O07Rik,
Elk1, Klhl13, Gm14523, Zbtb33, Slc25a14, Firre, Mmgt1, Slc9a6, Fhl1, F9, Slitrk2, Mtm1, Cd99l2, Prrg3, Slc6a8, Bcap31, Abcd1, Hcfc1, Slc10a3, G6pdx, Rab39b, Pcyt1b, Gm53011, ENSMUSG00000073051, Pdzd11,
Kif4, ENSMUSG00000098262, ENSMUSG00000081004, Magt1, Pcdh19, Timm8a1, Rnf128, Phf8, Iqsec2, Kdm5c, Tspyl2, Sat1, Klhl34, Rai2, Syap1, Zrsr2, Ofd1, Trappc2, ENSMUSG00000079671, Ppp1r42, ENSMUSG00000095780, Gm37409, Gm5523, ENSMUSG00000095853, Gm26345,
6720483E21Rik, ENSMUSG00000099343, Sdhaf4, ENSMUSG00000102495, Adgrb3, Gm9884, Imp4, Vma22, Gm38336, Gm33222, ENSMUSG00000104201, Gm37335, Gm38033, Cracdl, Lyg1, Gm16152, Lonrf2, Npas2, Gm37347, Il18r1, Slc9a2, Tmem182, Pou3f3, ENSMUSG00000060424, Gm20646,
Gm23126, ENSMUSG00000101395, Poglut2, Gulp1, Slc40a1, Stat4, Osgepl1, Hspd1, Hspe1, ENSMUSG00000061863, Spats2l, Ppil3, Nif3l1, Orc2, Gm15834, Flacc1, Gm37760, Gm25502, Ica1l, Ctla4, Nrp2, Eef1b2, Ndufs1, Zdbf2, ENSMUSG00000087561,
ENSMUSG00000092705, Adam23, Gm38162, Spag16, Rpl37a, Igfbp5, Cryba2, Des, Gmppa, Inha, Gm816, Mir6352, Epha4, Rnf228, ENSMUSG00000102721, Gm28100, Spata3, B3gnt7, Gm28626, Cops7b, Gm37541, ENSMUSG00000103996, Gm15371, Ackr3, Gm38277,
Ramp1, Erfe, Gm28382, Or6b3, Cops9, Otos, Gm7160, Serpinb5, Gli2, Inhbb, Ccdc93, ENSMUSG00000099760, Thsd7b, Cd55b, Cd55os, Yod1, Fcmr, Rab7b, Rab29, Gm29103, Lrrn2, Plekha6, Atp2b4, Gm15851, ENSMUSG00000096712,
Gm26642, Lmod1, Ascl5, ENSMUSG00000097448, 2310009B15Rik, Ptgs2, Ptgs2os, Hmcn1, ENSMUSG00000096851, Niban1, Colgalt2, Gm15479, A830008E24Rik, BC034090, Lhx4, Qsox1, ENSMUSG00000103325, Gm28694, Sec16b, Brinp2, ENSMUSG00000103971, 4930523C07Rik, ENSMUSG00000104111, Gm22489, Gm37634,
Tnfsf4, Gm7496, ENSMUSG00000066752, Prrc2c, Fmo1, Gm37644, Gorab, Mettl18, Firrm, Gm32391, Gm37469, Ildr2, ENSMUSG00000091393, Mir6347, Tmco1, ENSMUSG00000088246, Rxrg, Lmx1a, Fcer1g, Adamts4, B4galt3, ENSMUSG00000092085, Atp1a2, Ifi209, Ifi208,
Ifi207, Or6k3, Gm36992, ENSMUSG00000093132, Gm15423, Gm37706, 4930527J03Rik, ENSMUSG00000096474, Ahctf1, ENSMUSG00000073486, ENSMUSG00000103636, Mir6904, Mixl1, ENSMUSG00000085563, Gm37406, ENSMUSG00000089429, C130074G19Rik, Eprs1, ENSMUSG00000097261, Slc30a10, Gm2061, Lyplal1, Gm23153, ENSMUSG00000106474, Batf3,
ENSMUSG00000097416, Gm37691, Cd46, Ppp1r14c, Plekhg1, Gm22739, ENSMUSG00000096553, Rgs17, Ipcef1, Gm30906, Samd5, Gm44555, Rab32, Olig3, Il22ra2, ENSMUSG00000110967, Slc2a12, Gm6884, Ccn2, ENSMUSG00000087400, Enpp1, Gm36908, ENSMUSG00000088978, ENSMUSG00000111950, Hddc2,
Dse, ENSMUSG00000111876, Hs3st5, Lama4, Wasf1, Cdc40, Gpr6, Zbtb24, Gm29245, Gm48061, Gm5950, Vgll2, Slc35f1, Serinc1, Duxf3, Edar, Spock2, ENSMUSG00000077090, Adamts14, Rpl27a-ps1, Gm48074, Nodal, Col13a1, Fam241b, Mir7662

Transcription factor: Tcf3 (transcription factor 3)
